Gene set: EOL1 HAEMATOPOIETIC AND LYMPHOID TISSUE TenPx33
Species: Homo sapiens
Database: Enrichr library CCLE Proteomics 2020
Set type: proteins with high abundance in a cell line or tissue by mass spectrometry
Resource: https://portals.broadinstitute.org/ccle

Genes (1068):
AAAS, AARS1, AARSD1, ABCB10, ABCE1, ABCF2, ABCF3, ABHD17A, ABL1, ABR, ACSL6, ACSS2, ACTG1, ACTR2, ACTR3, ACTR3B, ADA, ADAP1, ADCY7, ADGRE2, ADGRL3, ADH5, ADISSP, ADK, ADSS2,
AFF1, AFG2A, AFG2B, AGAP2, AGPAT5, AIF1, AIRIM, AKAP11, AKAP7, AKNA, AKR7A2, AKT2, ALAD, ALDH16A1, ALKBH4, ALKBH6, ALKBH8, ALOX5AP, AMMECR1L, ANAPC1, ANAPC5, ANKLE1, ANKRD16, ANKRD17, ANKRD27,
ANKRD35, ANKRD36C, ANKRD39, ANKRD44, AP3M1, AP3M2, AP4E1, AP4M1, AP5M1, AP5S1, APAF1, APBA3, APEX1, APOC2, APOC3, APOM, APPBP2, AQR, ARAF, ARAP1, ARHGAP17, ARHGAP26, ARHGAP30, ARHGAP4, ARHGAP45,
ARHGAP9, ARHGDIB, ARHGEF1, ARHGEF18, ARHGEF6, ARL5A, ARMC6, ARPC1B, ARPC3, ARPC4, ARPC5L, ARRB1, ARRB2, ARSI, ASMTL, ASS1, ATG13, ATG4B, ATG4C, ATMIN, ATP10D, ATP23, ATP6V1D, ATP6V1G2, ATRAID,
AVEN, BABAM2, BACC1, BAHD1, BAP18, BAX, BAZ2B, BBC3, BCAN, BCAS3, BCAT2, BCR, BCS1L, BICDL2, BIN2, BLM, BLOC1S4, BOC, BOP, BRAP, BRAT1, BRPF3, BRSK2, BTAF1, BTK,
BUB1B, BYSL, C16orf54, C22orf39, C2orf42, C4BPA, C9orf78, CA14, CACNA1C, CAPG, CAPN15, CAPN7, CARD6, CARD8, CARM1, CARS1, CASP1, CASP2, CASP8AP2, CC2D1A, CCDC12, CCDC124, CCDC15, CCDC22, CCDC32,
CCDC61, CCM2, CCNA2, CCND3, CCSAP, CCT3, CCT4, CCT6A, CCZ1, CD180, CD33, CD37, CD4, CD74, CD84, CD86, CDC123, CDC20, CDC34, CDC40, CDC45, CDK1, CDK6, CDKL5, CDKN2AIP,
CDKN2D, CDSN, CEBPA, CEBPD, CELF2, CENPC, CENPL, CEP120, CEP128, CEP135, CEP192, CEP57, CEP95, CFAP298, CFLAR, CGAS, CHEK1, CHML, CHST11, CHST12, CHUK, CHURC1, CIAO2A, CIAO3, CITED2,
CLEC2D, CLEC3B, CLIC1, CLUH, CMTR1, CMTR2, CNOT1, CNOT3, CNOT6, CNOT6L, CNOT9, CNPY3, CNTRL, COL23A1, COMMD4, COMMD5, COMP, COPG2, COQ4, CORO1A, CORO6, CPN1, CSDE1, CSK, CSPP1,
CST7, CTBP1, CTDP1, CTU1, CWF19L1, CXCR4, CYB5R4, CYBB, CYLD, CYREN, CYRIA, CYRIB, DAZAP2, DCAF15, DCDC1, DCK, DCPH1, DCUN1D2, DDX19B, DDX20, DDX3X, DDX4, DDX41, DDX6, DEF6,
DENND10, DENND1C, DENND3, DENND4B, DFFB, DGKQ, DGKZ, DIAPH1, DIAPH2, DICER1, DIS3, DIS3L, DISC1, DNA2, DNAJA1, DNAJB1, DNM2, DNM3, DNMT1, DNPEP, DOCK11, DOCK5, DOCK8, DOK2, DOK3,
DOP1A, DOT1L, DPP4, DPP8, DPP9, DPYSL2, DRG2, DTL, DUS3L, DVL3, DYRK1B, EBF1, EBF3, EBF4, ECD, ECE2, ECHDC1, ECPAS, EDC4, EDF1, EEF1A1, EEF1A1P5, EEF2, EFHB, EFL1,
EIF2B1, EIF2B3, EIF2S3, EIF3A, EIF3D, EIF3E, EIF3G, EIF3H, EIF4A1, EIF4A2, EIF4A3, EIF4EBP1, EIF4G3, EIF5B, ELAC1, ELL, ELMO1, ELMO2, ELP1, ELP2, ELP3, ELP4, EMILIN2, EML3, ENGASE,
ENPP5, EPHA8, EPRS1, ERCC8, EVI2B, EXO1, F13A1, F5, F9, FAAP24, FAM107B, FAM120B, FAM193A, FAM193B, FAM32A, FANCL, FARSA, FARSB, FBXL12, FBXL4, FBXO46, FBXO6, FBXW8, FBXW9, FCGR2A,
FCHO1, FCHSD2, FCSK, FER, FES, FGL2, FHL1, FLT3, FMNL1, FNBP1, FOCAD, FOXP2, FPGS, FRK, FRY, FRYL, FTSJ1, GAK, GALK1, GALM, GAPVD1, GARS1, GATA1, GCDH, GCN1,
GDI2, GEMIN4, GFI1, GGNBP2, GGT5, GIT2, GMFB, GMFG, GMIP, GMPR2, GNA15, GNB1L, GNL3L, GOLGA8H, GOLGA8O, GOLGA8Q, GPANK1, GPBP1L1, GPCPD1, GPN3, GRHPR, GRK2, GRK6, GSK3A, GSK3B,
GSPT1, GSTCD, GTF2E2, GTSE1, HADH, HAGHL, HAUS3, HAUS4, HBA1, HBD, HBE1, HCK, HDAC10, HDAC4, HDAC9, HDDC3, HECA, HECTD3, HELB, HERC3, HGH1, HLA-DMA, HLA-DRA, HLA-DRB1, HLA-DRB4,
HNRNPD, HOXA10, HPF1, HPS6, HSF2, HSH2D, HSP90AA4P, HSPA14, HVCN1, ICAM3, IFITM2, IFT80, IGFLR1, IGHM, IKBKB, IKBKG, IKZF1, IKZF2, IL16, IL17RC, IMPDH1, IMPDH2, INPP4A, INPP5B, INPP5D,
INSR, INTS1, INTS11, INTS8, IQCB1, IRAK1, IRF2BP2, IRF5, IRF8, ITGAL, ITGB2, ITGB7, ITIH2, ITIH4, JAK2, JMJD4, JOSD2, JPH1, JUND, KAT6A, KAT8, KBTBD8, KCNAB2, KCNQ5, KDM4C,
KDM8, KEAP1, KHNYN, KIAA0232, KIAA0586, KIAA0930, KIF11, KIF15, KIF22, KIF24, KIFC1, KIT, KLF16, KLHDC3, KLHL11, KLHL22, KLHL26, KLHL5, KSR1, KSR2, LAIR1, LAMP5, LAP3, LAPTM5, LARP1B,
LARS1, LAT, LAT2, LCP1, LENG9, LGALS9, LGALS9C, LIG1, LIG3, LILRB4, LIMD2, LIPT1, LONP1, LPXN, LRCH4, LRR1, LRRC14, LRRC25, LRRC8C, LRRC8D, LRTM3, LSM14A, LSM4, LSP1, LYN,
LYPLA1, LYZ, LZTR1, MAD2L1, MAN2B1, MAN2C1, MANEAL, MAP1S, MAP2K2, MAP2K7, MAP3K11, MAP3K2, MAP3K20, MAP3K4, MAPK14, MAPKAPK2, MAPKAPK3, MAPKAPK5, MARF1, MAST3, MAT2A, MCM2, MCM6, MCM7, MCMBP,
MCPH1, ME2, MED17, MED27, MEF2D, METAP1, METTL13, METTL16, METTL21A, MFAP5, MFHAS1, MIEF1, MIOS, MKNK1, MMP9, MNS1, MOB2, MOB3A, MPEG1, MPG, MPND, MPO, MRM2, MRPL10, MSRA,
MTBP, MTHFD1, MTMR14, MTO1, MTUS2, MVB12B, MYB, MYBL2, MYCBP2, MYO18B, MYO1F, MYO1G, MYO7A, MYOC, MZT1, N4BP2L1, NAA10, NAA15, NAA50, NAAA, NADK, NANP, NARS1, NAT1, NCDN,
NCF1B, NCF4, NCKAP1L, NCLN, NDST2, NEK6, NEK9, NELFB, NFATC1, NFE2, NFKB1, NFX1, NGLY1, NIT2, NMD3, NOAZFP, NOB1, NOCT, NOL6, NPRL3, NR2C2AP, NSMAF, NT5C2, NUB1, NUDT18,
NUDT2, NUDT3, NUDT8, ODC1, OGN, OGT, OMA1, OPLAH, OSGEP, OTUD4, OTUD5, OTUD6B, P2RY2, PA2G4, PABPC1, PABPC1L, PAFAH1B1, PAICS, PAK2, PAN3, PAPOLA, PAPSS1, PARG, PARVG, PASK,
PCDH20, PCGF1, PCLAF, PDCD2, PDCD6IP, PDCD7, PDE12, PDE2A, PDE3B, PDE4A, PDE6D, PDGFRA, PDP2, PDRG1, PDS5A, PDXP, PEX5, PFAS, PGGHG, PGGT1B, PGM2, PGPEP1, PHAF1, PHLPP1, PI4KB,
PIAS4, PIK3AP1, PIK3C2B, PIK3CB, PIK3CD, PIK3CG, PIK3R1, PIK3R2, PIK3R4, PIM1, PIP4K2A, PIP4K2B, PIP5K1C, PITPNC1, PIWIL1, PKN1, PLA2G12B, PLA2G2D, PLAA, PLCB2, PLCG2, PLD4, PLEK, PLG, PLPBP,
PLPPR3, PM20D2, PMPCA, PNP, POC1A, POLD1, POLD2, POLE, POLE2, POLG, POLG2, POLR2A, POLR2B, POP1, POSTN, PPAT, PPID, PPIP5K1, PPIP5K2, PPP1R12B, PPP1R14C, PPP1R27, PPP2R1A, PPP2R2A, PPP2R2B,
PPP2R2D, PPP2R5D, PPP3CA, PPP3CB, PPP3CC, PPP6C, PPP6R1, PREP, PREX1, PREX2, PRG4, PRIMPOL, PRKAA1, PRKCD, PRKD2, PRKX, PRMT7, PRMT9, PROSER3, PRPSAP2, PRSS57, PRTN3, PSD4, PSG9, PSMA7,
PSMD13, PSMD5, PSME1, PSMF1, PTEN, PTK2B, PTP4A3, PTPN11, PTPN6, PTPN7, PTPN9, PUS1, PXK, PYROXD1, QTMAN, QTRT1, R3HCC1, R3HDM1, RAB15, RAB28, RAB3D, RAB4B, RAB8A, RABGGTA, RAC1,
RAC2, RACK1, RAD50, RAD51, RAD51C, RAD54B, RAP1GDS1, RAPGEF1, RARS1, RASAL3, RASSF2, RASSF5, RBL1, RBM48, RC3H1, RDH13, REL, RESF1, RETN, RGS14, RGS18, RHOJ, RHOQ, RILPL2, RINL,
RIOK1, RIOK2, RIPK3, RMND1, RNASE2, RNASE6, RNASEH2B, RNF10, RNF166, RNF19A, RNF31, RNF4, RNF41, RNGTT, RNH1, ROCK1, RPL11, RPS27L, RPS4X, RPS4Y1, RPS6KA1, RPS6KA2, RPS6KA6, RPTOR, RRM2,
RTBDN, RTF2, RUVBL1, RXRA, RXRB, RXRG, SAMHD1, SAMM50, SAR1A, SASS6, SEC16A, SEC24B, SELL, SERF1A, SERF2, SERPINB8, SERPIND1, SERPING1, SESN2, SFXN4, SGK3, SH3BGRL3, SH3BP1, SH3KBP1, SHARPIN,
SHKBP1, SHOC2, SHPRH, SIPA1, SIRT6, SIVA1, SKI, SLBP, SLC38A9, SLC66A2, SLF1, SLITRK4, SMAP2, SMARCD2, SMG8, SMG9, SMOC2, SNAPIN, SNRK, SNX17, SNX25, SNX3, SPAG7, SPAST, SPIDR,
SPIN4, SPN, SPPL3, SPRYD3, SSNA1, ST8SIA4, STAT6, STEEP1, STING1, STK10, STK11, STK26, STK38L, STK4, STYX, SULT1E1, SUN2, SWSAP1, SYF2, SYNCRIP, SYNGAP1, TACC3, TAF6L, TAOK3, TARBP1,
TBC1D13, TBC1D15, TBC1D24, TBC1D25, TBC1D2B, TBC1D9, TBCK, TBXAS1, TCEANC2, TCP1, TDP1, TEC, TECPR1, TELO2, TENT2, TFCP2, THG1L, THOP1, THUMPD2, TIGAR, TIMM29, TJAP1, TK1, TLR2, TMCO6,
TMEM242, TMEM26, TMPPE, TONSL, TOP3B, TOR1AIP2, TOR2A, TPCN2, TPP2, TRAF2, TRAF3IP3, TRAPPC10, TRAPPC14, TRAPPC5, TRAPPC8, TRAPPC9, TRIM13, TRIM16, TRIM21, TRIM22, TRIM26, TRIM65, TRIM68, TRIM72, TRIR,
TRMT1, TRMT5, TROAP, TRPC4, TSN, TSNAX, TTC28, TTC7A, TTF2, TTK, TTLL12, TUBG1, TUBG2, TUBGCP2, TUBGCP3, TUBGCP4, TUBGCP6, TWNK, TYMS, TYW2, TYW3, U2AF2, UBA2, UBA3, UBA6,
UBAP2, UBBP4, UBE2C, UBE3D, UBL5, UBR5, UCK1, UCK2, UHRF1, UHRF2, ULK1, ULK3, UMPS, UPF1, URM1, USF1, USP11, USP15, USP16, USP22, USP24, USP38, USP48, VARS1, VAV1,
VAV2, VCPIP1, VDAC3, VILL, VIPAS39, VPS4A, VPS4B, VPS51, VRK3, VSIR, VTI1B, VTN, WARS1, WDFY4, WDR24, WDR37, WDR47, WDR6, WDR62, WDR76, WDR81, WDR91, WEE1, WIPI2, WT1,
WWP2, XAF1, XRCC3, XRCC6, YARS1, YDJC, YJU2, ZBTB44, ZBTB7A, ZC3H12A, ZC3H12D, ZC3HAV1, ZCCHC4, ZDHHC6, ZFP36L2, ZFYVE1, ZMYM6, ZNF100, ZNF174, ZNF195, ZNF317, ZNF324, ZNF433, ZNF516, ZNF548,
ZNF557, ZNF561, ZNF574, ZNF616, ZNF624, ZNF627, ZNF658, ZNF670, ZNF706, ZNF738, ZNF812P, ZNF91, ZNF92, ZNG1A, ZSCAN5A, ZUP1, ZXDC, ZYX
